Gene set: PMC4015186 F1
Species: Homo sapiens
Database: Enrichr library PFOCR Pathways 2023
Study: PMC4015186
Set type: genes read from a pathway figure of a published paper
Resource: https://pfocr.wikipathways.org/

Genes (20):
ALG1, GNPTG, ALG12, MGAT4C, ALG3, GNPTAB, MAN1B1, PRKCSH, ALG13, ALG10, ALG10B, ALG14, DPAGT1, ALG11, MGAT3, GANAB, NAGPA, MGAT2, ALG6, MOGS
